Organism: Homo sapiens
Source: Enrichr library BioPlex 2017
Set type: proteins that physically interact with the named protein or belong to its complex
Resource: http://bioplex.hms.harvard.edu/

Genes (14):
- POLR2G (RNA polymerase II subunit G)
- GTF2E2 (general transcription factor IIE subunit 2)
- USP47 (ubiquitin specific peptidase 47)
- GPN3 (GPN-loop GTPase 3)
- MRPS11 (mitochondrial ribosomal protein S11)
- FGB (fibrinogen beta chain)
- SNRNP27 (small nuclear ribonucleoprotein U4/U6.U5 subunit 27)
- POLR2D (RNA polymerase II subunit D)
- LMO2 (LIM domain only 2)
- ASB6 (ankyrin repeat and SOCS box containing 6)
- PITHD1 (PITH domain containing 1)
- CYP1A1 (cytochrome P450 family 1 subfamily A member 1)
- RPRD1B (regulation of nuclear pre-mRNA domain containing 1B)
- POLR2M (RNA polymerase II subunit M)

Gene list: RPRD1A
